# GOMF_PROTEIN_SERINE_THREONINE_PHOSPHATASE_ACTIVITY

Organism: Homo sapiens
Source: MSigDB 2026.2.Hs, GO molecular function

protein serine/threonine phosphatase activity

Members (104):
- PPM1M (protein phosphatase, Mg2+/Mn2+ dependent 1M)
- LCK (LCK proto-oncogene, Src family tyrosine kinase)
- PTEN (phosphatase and tensin homolog)
- RIPK1 (receptor interacting serine/threonine kinase 1)
- SSU72L6 (SSU72 like 6)
- PHLPP1 (PH domain and leucine rich repeat protein phosphatase 1)
- DUSP1 (dual specificity phosphatase 1)
- RPAP2 (RNA polymerase II associated protein 2)
- DUSP22 (dual specificity phosphatase 22)
- DUSP10 (dual specificity phosphatase 10)
- TIMM50 (translocase of inner mitochondrial membrane 50)
- PTPMT1 (protein tyrosine phosphatase mitochondrial 1)
- DUSP29 (dual specificity phosphatase 29)
- PPM1J (protein phosphatase, Mg2+/Mn2+ dependent 1J)
- CPPED1 (calcineurin like phosphoesterase domain containing 1)
- PPM1E (protein phosphatase, Mg2+/Mn2+ dependent 1E)
- DUSP19 (dual specificity phosphatase 19)
- PPP4C (protein phosphatase 4 catalytic subunit)
- PPP3CA (protein phosphatase 3 catalytic subunit alpha)
- PPP2CB (protein phosphatase 2 catalytic subunit beta)
- SSH3 (slingshot protein phosphatase 3)
- DUSP9 (dual specificity phosphatase 9)
- PPM1F (protein phosphatase, Mg2+/Mn2+ dependent 1F)
- DUSP4 (dual specificity phosphatase 4)
- PPEF2 (protein phosphatase with EF-hand domain 2)
- TAB1 (TGF-beta activated kinase 1 (MAP3K7) binding protein 1)
- CTDNEP1 (CTD nuclear envelope phosphatase 1)
- DUSP13B (dual specificity phosphatase 13B)
- PPM1D (protein phosphatase, Mg2+/Mn2+ dependent 1D)
- MYH6 (myosin heavy chain 6)
- PPP3R1 (protein phosphatase 3 regulatory subunit B, alpha)
- DUSP28 (dual specificity phosphatase 28)
- MTMR6 (myotubularin related protein 6)
- PPP3CC (protein phosphatase 3 catalytic subunit gamma)
- DUSP15 (dual specificity phosphatase 15)
- CDC14A (cell division cycle 14A)
- PDXP (pyridoxal phosphatase)
- CTDP1 (CTD phosphatase 1)
- EPM2A (EPM2A glucan phosphatase, laforin)
- SSU72L5 (SSU72 like 5)
- ILKAP (ILK associated serine/threonine phosphatase)
- CDC14B (cell division cycle 14B)
- FIG4 (FIG4 phosphoinositide 5-phosphatase)
- PDP2 (pyruvate dehydrogenase phosphatase catalytic subunit 2)
- CTDSP2 (CTD small phosphatase 2)
- DUSP16 (dual specificity phosphatase 16)
- PPP2CA (protein phosphatase 2 catalytic subunit alpha)
- PPP3CB (protein phosphatase 3 catalytic subunit beta)
- PPA1 (inorganic pyrophosphatase 1)
- UBLCP1 (ubiquitin like domain containing CTD phosphatase 1)
- PPM1B (protein phosphatase, Mg2+/Mn2+ dependent 1B)
- DUSP14 (dual specificity phosphatase 14)
- PPP1R3C (protein phosphatase 1 regulatory subunit 3C)
- PGAM5 (PGAM family member 5, mitochondrial serine/threonine protein phosphatase)
- CTDSPL2 (CTD small phosphatase like 2)
- DUSP26 (dual specificity phosphatase 26)
- DUSP2 (dual specificity phosphatase 2)
- MYH8 (myosin heavy chain 8)
- PPM1A (protein phosphatase, Mg2+/Mn2+ dependent 1A)
- SSU72L4 (SSU72 like 4)
- MTMR3 (myotubularin related protein 3)
- SSU72L3 (SSU72 like 3)
- PDP1 (pyruvate dehydrogenase phosphatase catalytic subunit 1)
- PHLPP2 (PH domain and leucine rich repeat protein phosphatase 2)
- PPM1L (protein phosphatase, Mg2+/Mn2+ dependent 1L)
- SSU72L2 (SSU72 like 2)
- MYH3 (myosin heavy chain 3)
- BCKDK (branched chain keto acid dehydrogenase kinase)
- SSH1 (slingshot protein phosphatase 1)
- DUSP6 (dual specificity phosphatase 6)
- CTDSP1 (CTD small phosphatase 1)
- PPTC7 (protein phosphatase targeting COQ7)
- PPA2 (inorganic pyrophosphatase 2)
- PPP1CB (protein phosphatase 1 catalytic subunit beta)
- SSU72L1 (SSU72 like 1)
- DUSP12 (dual specificity phosphatase 12)
- CDC14C (cell division cycle 14C)
- DUSP5 (dual specificity phosphatase 5)
- PPM1K (protein phosphatase, Mg2+/Mn2+ dependent 1K)
- PPM1H (protein phosphatase, Mg2+/Mn2+ dependent 1H)
- DUSP21 (dual specificity phosphatase 21)
- PPP5C (protein phosphatase 5 catalytic subunit)
- EYA1 (EYA transcriptional coactivator and phosphatase 1)
- DUSP23 (dual specificity phosphatase 23)
- SSH2 (slingshot protein phosphatase 2)
- DUSP13A (dual specificity phosphatase 13A)
- DUSP7 (dual specificity phosphatase 7)
- PPP1CC (protein phosphatase 1 catalytic subunit gamma)
- CTDSPL (CTD small phosphatase like)
- MTMR14 (myotubularin related protein 14)
- PPM1N (protein phosphatase, Mg2+/Mn2+ dependent 1N (putative))
- PPM1G (protein phosphatase, Mg2+/Mn2+ dependent 1G)
- SSU72 (SSU72 homolog, RNA polymerase II CTD phosphatase)
- CDKN3 (cyclin dependent kinase inhibitor 3)
- DUSP18 (dual specificity phosphatase 18)
- CAMK2G (calcium/calmodulin dependent protein kinase II gamma)
- DUSP8 (dual specificity phosphatase 8)
- PPP1R3D (protein phosphatase 1 regulatory subunit 3D)
- PPEF1 (protein phosphatase with EF-hand domain 1)
- PPP1CA (protein phosphatase 1 catalytic subunit alpha)
- PPP6C (protein phosphatase 6 catalytic subunit)
- MTMR4 (myotubularin related protein 4)
- PP2D1 (protein phosphatase 2C like domain containing 1)
- DUSP3 (dual specificity phosphatase 3)

Exact source: GO:0004722
